# Non-coding RNA: tRNA

Organism: Caenorhabditis elegans
Source: WormCat

Genes (628):
W06D4.t1, Y65A5A.t1, F49E7.t2, T09B4.t1, F52E10.t4, Y57A10C.t1, M03A1.t1, ZK39.t1, C06G1.t3, T01B4.t2, C49F5.t1, F25F6.t1, F55F3.t1, F35H8.t1, T08A9.t1, Y54G2A.t1, MTCE.18, F10C1.t2, Y40H7A.t2, C36F7.t2, MTCE.36, Y46G5A.t1, H35N09.t2, T04D3.t2, Y105C5B.t2,
K05G3.t1, T22A3.t3, F21A3.t2, R03E1.t2, K08E7.t1, K11E4.t6, C42D8.t1, Y49E10.t1, Y54G2A.t2, C27A12.t1, F53F8.t1, K11E4.t3, C28A5.t2, C02F12.t1, C48C5.t2, C16D9.t4, K09C6.t1, R11B5.t1, D1009.t1, F43C9.t1, T01B4.t3, F49C5.t1, K08B5.t2, F49E7.t3, T26C11.t1,
C27A2.t1, F14H8.t1, Y43D4A.t1, M57.t1, sup-33, MTCE.30, T23F1.t2, F28H6.t1, C06B8.t1, ZK1067.t1, W03C9.t1, T22C1.t1, Y22D7AL.t3, Y75D11A.t2, F42A10.t2, F52E10.t3, F28H6.t5, F15H9.t1, F54F7.t2, F12D9.t2, F21C3.t1, C29F4.t1, F59C12.t3, F49E7.t1, F32B4.t1,
F11A5.t1, T25D1.t2, F39B1.t1, C02D4.t1, F46G11.t2, T28B4.t1, T07H6.t1, F27E11.t1, R03E1.t1, K01A12.t1, Y70C5A.t1, M01E10.t1, Y4C6B.t2, K11E4.t5, Y43D4A.t2, R02E12.t1, C33G3.t2, H06A10.t1, F23A7.t1, F33D11.t2, M01E5.t1, F08G5.t2, F11H8.t1, K06A4.t1, C05G6.t1,
Y37B11A.t2, C52E12.t3, Y43F4A.t1, T14G8.t1, C40H5.t1, ZK380.t1, F28F8.t3, C16B8.t1, R04E5.t6, W06G6.t2, R11.t3, MTCE.1, MTCE.5, T22F3.t2, F18G5.t1, K02D7.t1, C15C6.t1, Y95D11A.t1, C12C8.t1, MTCE.8, F22B7.t3, MTCE.29, C05E7.t1, F22G12.t1, F01G12.t1,
Y59E1B.t2, ZC455.t1, F28H6.t4, F47E1.t1, K04C2.t2, R04E5.t3, F22F1.t4, F08G5.t1, T10B10.t2, F22G12.t2, K02B12.t1, ZK154.t2, C56G3.t1, ZC449.t1, F44A2.t1, B0344.t1, F12D9.t5, T03E6.t1, Y105C5A.t1, C06G1.t2, F59C12.t2, B0513.t1, F56F10.t1, W07G4.t1, T01B4.t1,
E03E2.t1, W09G10.t2, W05B2.t1, Y54G2A.t4, ZC412.t2, Y7A5A.t2, Y97E10C.t1, R01H5.t1, F28F5.t1, F45G2.t1, MTCE.6, F52E10.t1, Y39A1A.t1, F22F1.t3, Y51H4A.t5, Y57G11B.t1, C39B5.6, K01A11.t1, F41D9.t4, K11E4.t4, T07H6.t2, C16H3.t2, F34H10.t1, ZK617.t1, W03G11.t1,
T13B5.t2, W09D6.t1, Y7A9D.t2, K08H2.t1, B0244.t1, K11H3.t1, K02D3.t1, R11G10.t2, F15B9.t1, T04D3.t1, ZK154.t5, Y116F11A.t1, Y37A1B.t1, MTCE.27, C18D4.t1, R09E10.t1, B0212.t1, F22F1.t9, T18D3.t1, F49C5.t4, T10B9.t1, T06H11.t1, F42D1.t1, F09B9.t1, F28F8.t1,
C17D12.t1, C56G7.t1, ZK154.t4, W06G6.t1, R04D3.t2, C52G5.t1, F49E2.t1, C28G1.t4, F02D10.t2, ZK622.t1, K09A11.t1, Y73F8A.t4, C10G8.t1, C29F7.t1, F02H6.t1, F54F7.t1, C12C8.t4, F42F12.t1, T09F5.t1, K11H12.t1, T22F7.t1, K04C2.t1, T02G6.t1, T14B4.t1, C53C7.t1,
Y38E10A.t1, Y92H12A.t1, W10G11.t1, R04D3.t4, rte-3, K07C10.t1, F11A1.t2, B0491.t2, F22F1.t1, F12D9.t4, K01A12.t4, C28A5.t1, C25F6.t2, Y53C12A.t1, ZK899.t1, B0395.t1, T27B1.t1, F27D4.t1, C04F2.t1, F10C1.t1, R11.t1, F55G7.t1, Y4C6B.t1, C16H3.t1, E03E2.t3,
ZK994.t1, C14B9.t2, R11B5.t2, T06H11.t2, F57F5.t1, C03F11.t1, F22B7.t1, C17D12.t3, ZK563.t1, R04E5.t2, Y17G9A.t1, T03G6.t1, C28G1.t3, H08J11.t4, C06B8.t2, Y39B6A.t10, F57G8.t3, Y22D7AL.t4, W02G9.t2, T10B10.t1, Y7A9D.t3, F08F1.t2, C14B9.t1, ZK994.t2, Y82E9BR.t1,
F55F3.t2, F49D11.t2, F43E12.t1, ZK507.t1, Y25C1A.t1, F49C5.t3, Y18H1A.t1, F39B1.t2, K01A12.t2, F52H2.t2, F56F4.t1, K11H3.t2, C25F6.t1, F36D4.t2, C18A11.t2, MTCE.28, Y113G7B.t1, H08J11.t3, F55G7.t2, C44B7.t1, C05C9.t2, Y95B8A.t1, F46G11.t1, T01C1.t1, T22F3.t4,
rte-4, W06G6.t3, Y119D3B.t1, F36D4.t1, C04A2.t1, F38E9.t2, C02B4.t1, M02F4.t1, ZK678.t1, MTCE.14, K09C8.t1, K04C2.t3, R04E5.t4, F15A8.t1, ZK822.t1, C24H11.t1, F57G8.t2, ZK262.t1, F15D3.t1, C36C9.t2, M02F4.t2, F22F1.t2, M03A1.t2, F22F1.t7, K11C4.t1,
Y110A2AL.t1, D1009.t2, C28G1.t1, MTCE.15, T06H11.t3, C06G4.t1, T16D1.t1, Y69A2AR.t2, F57G8.t1, T25B6.t2, F28H6.t3, C40C9.t2, T04F8.t1, F49D11.t1, Y57A10B.t1, B0228.t1, Y7A9D.t1, F12D9.t6, T22A3.t1, F08F1.t3, F52E10.t5, MTCE.20, Y57G11C.t1, K11E4.t2, Y104H12A.t1,
sup-7, F47G6.t1, F56F4.t2, C16C8.t1, C39D10.t2, K07A1.t1, C48C5.t3, M163.t1, C43G2.t1, C25F6.t3, T04D3.t3, C11E4.t1, F18C5.t1, B0344.t3, MTCE.22, C30E1.t1, H35N09.t1, Y43F4A.t2, B0244.t3, F41D9.t3, F37A4.t1, ZK678.t5, F11A1.t1, C53C7.t3, C36F7.t1,
F28H6.t6, C39D10.t1, Y55F3BR.t1, W02G9.t1, R04D3.t5, C05E7.t3, F12D9.t1, C06E4.t1, F38E9.t1, sup-24, F15A8.t2, C16B8.t3, T22A3.t4, R04E5.t5, W09G10.t1, K03B8.t1, Y51H7BR.t1, F14F7.t1, Y73F8A.t3, MTCE.10, F32A6.t1, ZK970.t4, T28C12.t1, C17D12.t2, F38G1.t2,
C16B8.t2, Y105C5B.t1, R11B5.t3, F33D11.t1, R11.t4, T22A3.t2, F02D10.t3, K01A6.t1, sup-28, C31E10.t1, Y105C5A.t2, F53B6.t1, ZK678.t3, F22F1.t6, R04D3.t1, Y65A5A.t2, R148.t1, Y71H2AM.t1, ZK994.t3, B0344.t2, C04A11.t1, C05E7.t2, C36F7.t3, Y65A5A.t3, Y25C1A.t2,
rtw-5, C52E12.t2, F14B4.t1, T25B6.t1, F22B7.t2, R11.t2, C02B4.t2, C53D6.t1, F42A10.t1, K08B5.t1, C34E11.t1, T05A8.t1, F31B12.t1, sup-5, K12H4.t1, ZK970.t3, F41D9.t1, F31E9.t1, F09B9.t2, C38C6.t1, T23H4.t1, T19C4.t1, K01A12.t5, F22B7.t4, F14B8.t1,
C12C8.t5, H08J11.t2, T28D6.t1, F02E11.t1, C06G1.t4, F25F6.t2, K04A8.t2, MTCE.24, Y92C3A.t2, sup-21, E01H11.t1, T25E4.t1, MTCE.19, C13B4.t1, T22F3.t1, R11G10.t1, T28D6.t2, F28H6.t7, F28H6.t2, C06B8.t3, K02A4.t1, Y65A5A.t4, C48C5.t4, F14B4.t2, F22F1.t5,
T28F2.t1, C29F7.t3, F28F8.t2, Y102E9.t1, Y54G2A.t3, F52C9.t1, ZC132.t1, H08J11.t1, ZC412.t1, F47E1.t2, Y73B6BL.t1, K02E11.t1, C26G2.t1, ZK154.t1, Y53C10A.t1, T09B4.t2, K02E2.t1, C09B9.t1, W09G10.t3, Y59A8B.t3, rtw-6, T14F9.t1, Y54G2A.t5, F21A3.t1, Y66D12A.t1,
R04E5.t1, K01A12.t3, F57G8.t4, rte-5, MTCE.9, F49C5.t2, C43G2.t2, T01B4.t4, rte-2, F29C4.t1, Y92C3A.t3, C04E7.t1, H08J11.t5, F52E10.t2, F18G5.t2, T04D3.t4, M01E10.t2, Y53C10A.t3, F22H10.t1, F33G12.t1, T15B12.t1, W09D6.t2, F52H2.t1, MTCE.13, Y51H4A.t2,
R04A9.t1, T22C8.t1, C48C5.t1, ZK783.t1, DY3.t2, F14B6.t2, MTCE.2, F47A4.t1, Y110A2AL.t2, Y39B6A.t9, F15G9.t2, C03A3.t1, F22F1.t8, B0350.t1, C53C7.t2, C16D9.t2, F42H10.t1, C16D9.t3, T23F1.t1, Y105C5B.t4, F17H10.t1, ZK970.t2, F58D5.t1, K04A8.t3, F56F3.t1,
F27B10.t1, C12C8.t6, Y7A5A.t1, C16C8.t2, K11E4.t1, F56C3.t1, C37A2.t1, F35A5.t1, F12D9.t3, rte-1, F59C12.t1, R04F11.t1, F08G5.t3, Y51H4A.t3, C28G1.t2, T07D10.t1, Y51H4A.t6, C40C9.t1, F15G9.t1, W10G11.t2, W02H3.t1, C37A5.t1, K03F8.t1, sup-29, MTCE.32,
F19H6.t1, M163.t2, C28A5.t3, C35E7.t1, F08F1.t1, Y51H4A.t4, T21B4.t1, F47E1.t3, ZK678.t2, C05C9.t1, Y7A5A.t5, T05A8.t2, T05C7.t1, Y40H7A.t1, VK10D6R.t1, F40H6.t1, C29F7.t2, C47E8.t1, B0244.t2, F23D12.t1, C25F6.t4, T22F3.t3, ZK970.t1, K02A4.t2, F42G10.t1,
F23D12.t2, F14B6.t1, C28G1.t5, Y73F8A.t1, E03E2.t2, F17A2.t1, Y51A2B.t1, Y7A5A.t4, F13G11.t1, C18A11.t1, ZK154.t3, F28F8.t4, F41D9.t2, F48E3.t1, Y105C5B.t3, R04D3.t3, C06G1.t1, F41A4.t1, K10C8.t1, Y7A5A.t3, MTCE.17, C14F11.t1, F38G1.t1, ZK1010.t1, Y38H6A.t1,
K03H6.t1, F22B7.t5, Y39G10AL.t1
